Organism: Homo sapiens
Source: ChEA3 tissue library, retina
Content: genes co-expressed with the factor in samples of this tissue

Co-expressed genes (300):
RHOT1, HMGN1, H3-3B, GSE1, LRRC37B, SKA2, RBBP6, CEP95, CECR2, NLK, ZNF30, ZNF776, MMD, FAM219B, LRRC37BP1, PIAS1, CBFA2T3, PRPSAP2, ZNF491, TRAPPC13P1, ZNF253, TARS3, ANP32A, CELF6, POLI,
PRKAR2B, ZNF24, ZNF781, SCG3, ZNF134, CDK5R1, RFPL3S, ZNF302, TCP10L3, MYT1, DDX5, COIL, RP4-669P10.19, TTC3, OFD1, EML1, RHBDL3, SON, ZFP1, TLK2, YTHDC1, NEUROD1, CTCF, PAK5, CH17-258A22.4,
PAFAH1B1, ARK2C, SPIN3, KMT2E, CILK1, ZSCAN29, LHX4, RALGPS2, VN1R108P, CASC3, DNAAF9, ZNF404, GPATCH8, CNTNAP4, HELZ, CCDC181, PPM1E, VPS36, CCNG2, GPRASP3, SMIM13, ZNF260, SUZ12, FAN1, RNF38,
GPBP1, TCEAL7, INSM1, DLG3, MTNAP1, SRRM4, RP11-835E18.4, ODAD4, PSIP1, NPEPPS, GDPD1, EPB41, CHRNB4, LSM14A, SETBP1, ZNF326, NREP, PAPOLA, RND2, ZNF532, PAXBP1, HDHD2, ZNF606, ZNF83, ZNF337,
RPGR, SLC12A6, COX20, PIK3R1, MAGOH2P, CADM1, HSDL1, WAC, PCMTD2, TERF2IP, MBTD1, PHF21B, ZKSCAN2, KMT5B, DDX42, RBM6, NOL4, DCAF8, SEPTIN6, ADARB1, RNMT, TRIM9, YPEL1, TCAF1, GOLGA6L9,
KCNAB3, ZNF594, TRIM52, ZNF211, AL008723.1, RBM39, ZNF671, PAIP2, ZNF550, RABEP1, PPP1R21, CBX1, RAB39B, IKZF5, CNGA3, MAOA, CDHR1, ZFP30, ZNF763, SEZ6L, ORMDL1, RUFY3, RAD21, ZDHHC17, RP5-981L23.2,
ZMAT1, GTF2IP4, TMOD2, TMEM121B, ZNF23, PRKACB, WSB1, LATS1, UBXN7, MSI2, ZNF160, TRIM44, NRIP1, ARID3B, ATOSA, DCAF17, DACH1, SCN3B, PHF10, BCOR, RP11-382A20.3, ZNF397, TOX3, ARL5C, RSRC2,
CTC-523E23.10, GDAP1, PRKRA, DDX17, NINL, KDM3A, ZNF737, ZNF624, ZIC3, ZNF420, SEMA6D, CTC-523E23.9, ZNF841, TFAMP1, POLR3F, SCARB2, TRIP4, KDM5B, ARMCX1, ZNF146, CTDSPL2, ZNF461, EPM2AIP1, MINDY2, PPP1R3E,
GRK3, PARP6, CCP110, SUPT7L, CBLN1, ZNF507, ZIK1, HNRNPH3, HTATSF1, NRCAM, ATCAY, ZNF609, GABPB1, CCDC82, CELF4, ZNF821, CERKL, KLHDC2, ZNF627, PAK3, TMEM35A, CACNG5, BRD7, GTF2I, PHC1,
PHYHIPL, CXXC4, PPM1D, ZCCHC18, SLTM, IREB2, PCDH19, LUC7L3, ZNF577, ATRX, AF196972.4, WASF3, MARF1, ZBED5, ZNF180, IRX6, TCF12, IGDCC4, ZBTB18, RBMX, EPC1, CBFA2T2, ZNF181, AMZ2P1, CHD2,
SYNDIG1, MYEF2, MSL1, FAM168B, ULK2, UNC13A, ZNF417, PPP2R5E, GABBR2, ZNF616, CTR9, MIS12, TAFA4, ZNF418, KIZ, GPM6A, TAOK1, SECISBP2L, KCNH6, KIAA0408, SCML2P2, CRKL, SMC3, ARL6, ZNF227,
ZNF586, SMIM17, RCBTB1, NALF2, SUGP2, SS18L1, RCOR3, ZNF512, SPAG9, TMSB4XP6, COPG2, TMEM132E, AFF2, RP11-540B6.3, GLCCI1, KCTD6, RELCH, EPB41L5, B3GAT2, IQCN, OGA, CLASP2, NEXMIF, SRSF5, AC000041.8

Transcription factor: VEZF1 (vascular endothelial zinc finger 1)
